microRNA set: PKP4
Species: Homo sapiens
Database: miEAA, NPInter mature

microRNAs (142):
hsa-miR-10b-3p hsa-miR-1179 hsa-miR-1182 hsa-miR-1197 hsa-miR-1228-3p hsa-miR-1238-3p hsa-miR-124-3p hsa-miR-125a-3p hsa-miR-125b-1-3p hsa-miR-1271-5p hsa-miR-1279 hsa-miR-1283 hsa-miR-1285-3p hsa-miR-1297 hsa-miR-1298-5p hsa-miR-1305 hsa-miR-130a-3p hsa-miR-130b-3p hsa-miR-136-3p hsa-miR-145-3p hsa-miR-147a hsa-miR-150-3p hsa-miR-153-3p hsa-miR-154-3p hsa-miR-155-3p
hsa-miR-181a-3p hsa-miR-181b-5p hsa-miR-181c-3p hsa-miR-181d-5p hsa-miR-183-3p hsa-miR-186-3p hsa-miR-200b-3p hsa-miR-200c-3p hsa-miR-202-3p hsa-miR-205-3p hsa-miR-2054 hsa-miR-21-3p hsa-miR-2115-3p hsa-miR-2116-3p hsa-miR-216a-3p hsa-miR-216b-5p hsa-miR-217-5p hsa-miR-218-1-3p hsa-miR-221-3p hsa-miR-222-3p hsa-miR-23a-3p hsa-miR-23b-3p hsa-miR-23c hsa-miR-25-3p hsa-miR-26a-2-3p
hsa-miR-26b-3p hsa-miR-27b-3p hsa-miR-296-3p hsa-miR-299-3p hsa-miR-300 hsa-miR-3065-3p hsa-miR-30a-3p hsa-miR-30d-3p hsa-miR-3121-3p hsa-miR-3133 hsa-miR-3142 hsa-miR-3143 hsa-miR-3145-3p hsa-miR-3156-5p hsa-miR-3182 hsa-miR-3183 hsa-miR-32-3p hsa-miR-323a-3p hsa-miR-324-3p hsa-miR-329-3p hsa-miR-335-3p hsa-miR-33a-3p hsa-miR-33b-3p hsa-miR-361-3p hsa-miR-362-3p
hsa-miR-363-3p hsa-miR-367-3p hsa-miR-3681-3p hsa-miR-369-3p hsa-miR-371a-3p hsa-miR-373-3p hsa-miR-381-3p hsa-miR-412-3p hsa-miR-425-3p hsa-miR-4253 hsa-miR-4262 hsa-miR-4276 hsa-miR-4282 hsa-miR-429 hsa-miR-4297 hsa-miR-4317 hsa-miR-4319 hsa-miR-4325 hsa-miR-450b-3p hsa-miR-466 hsa-miR-485-3p hsa-miR-486-3p hsa-miR-487a-3p hsa-miR-489-3p hsa-miR-493-3p
hsa-miR-495-3p hsa-miR-498-5p hsa-miR-505-3p hsa-miR-509-3-5p hsa-miR-509-3p hsa-miR-513a-3p hsa-miR-514a-3p hsa-miR-514b-3p hsa-miR-520d-3p hsa-miR-524-3p hsa-miR-526b-3p hsa-miR-539-5p hsa-miR-542-3p hsa-miR-548a-3p hsa-miR-548x-3p hsa-miR-573 hsa-miR-579-3p hsa-miR-587 hsa-miR-590-3p hsa-miR-593-3p hsa-miR-603 hsa-miR-612 hsa-miR-616-3p hsa-miR-628-3p hsa-miR-629-3p
hsa-miR-633 hsa-miR-634 hsa-miR-641 hsa-miR-644a hsa-miR-660-5p hsa-miR-664a-3p hsa-miR-670-3p hsa-miR-670-5p hsa-miR-7-1-3p hsa-miR-7-2-3p hsa-miR-760 hsa-miR-769-3p hsa-miR-885-3p hsa-miR-888-3p hsa-miR-92a-1-5p hsa-miR-92b-3p hsa-miR-96-3p
